GO0045060 negative thymic t cell selection
Homo sapiens, miEAA, miRWalk GO mature

microRNAs (20):
hsa-miR-21-5p hsa-let-7e-5p hsa-miR-93-5p hsa-miR-148b-3p hsa-miR-34b-3p hsa-miR-34c-5p hsa-miR-92a-3p hsa-miR-18a-3p hsa-miR-34a-5p hsa-let-7b-5p hsa-miR-760 hsa-miR-1301-3p hsa-miR-335-5p hsa-miR-98-5p hsa-miR-744-5p hsa-miR-146a-5p hsa-miR-222-3p hsa-miR-504-5p hsa-miR-106a-5p hsa-miR-186-5p
